Organism: Schizosaccharomyces pombe
Source: PomBase single-locus phenotype annotations

Genes whose perturbation gives this phenotype (1):
- cnd2 (condensin complex non-SMC subunit Cnd2): cnd2-1 (amino_acid_mutation, Not assayed or wild type, Other) PMID:12000964

Phenotype: increased duration of mitotic interphase
A cellular process phenotype in which the duration of progression through interphase of the mitotic cell cycle is longer than normal.
Identifier: FYPO:0005304
Synonyms: increased duration of interphase during mitotic cell cycle; increased duration of mitotic interphase during vegetative growth; prolonged mitotic interphase
Parent terms: is a increased duration of mitotic cell cycle phase; is a abnormal cellular process during vegetative growth
